FGFR3c ligand binding and activation
Homo sapiens, Harmonizome dataset Reactome Pathways 2014

Link: http://www.reactome.org/PathwayBrowser/#/R-HSA-190372
Set type: pathway

Genes (12):
FGF9, FGF18, FGF8, FGF17, FGF20, FGF1, FGF16, FGFR3, FGF2, FGF4, FGF5, FGF23
